Organism: Homo sapiens
Source: miEAA, NPInter mature

microRNAs (40):
hsa-miR-103a-2-5p, hsa-miR-130a-3p, hsa-miR-143-3p, hsa-miR-154-3p, hsa-miR-155-3p, hsa-miR-15b-5p, hsa-miR-16-1-3p, hsa-miR-195-3p, hsa-miR-196b-3p, hsa-miR-199a-5p, hsa-miR-199b-5p, hsa-miR-212-5p, hsa-miR-23a-3p, hsa-miR-23b-3p, hsa-miR-23c, hsa-miR-29a-5p, hsa-miR-29b-2-5p, hsa-miR-3129-5p, hsa-miR-328-3p, hsa-miR-338-3p, hsa-miR-339-5p, hsa-miR-3529-5p, hsa-miR-365a-3p, hsa-miR-365b-3p, hsa-miR-378a-5p,
hsa-miR-378b, hsa-miR-378c, hsa-miR-378d, hsa-miR-378e, hsa-miR-378f, hsa-miR-378h, hsa-miR-378i, hsa-miR-379-3p, hsa-miR-422a, hsa-miR-424-5p, hsa-miR-4770, hsa-miR-485-3p, hsa-miR-497-3p, hsa-miR-503-3p, hsa-miR-6088

microRNA set: TMEM198B
